GO term: furaldehyde metabolic process
Species: Aspergillus nidulans FGSC A4
Database: Gene Ontology annotations
Description: The chemical reactions and pathways involving furaldehyde, a furan ring-containing aldehyde compound which can be formed from the thermal decomposition of biomass.
Identifier: GO:0033859
Parent terms: is a aldehyde metabolic process
Aspect: biological process
Evidence codes: IEA electronic annotation

Genes annotated directly (1):
- ANIA_07632 (bifunctional alcohol dehydrogenase/S-(hydroxymethyl)glutathione dehydrogenase): involved in, IEA
